Transcription factor: HOXB13 (homeobox B13)
Species: Homo sapiens
Database: ChEA3, ReMap ChIP-seq library
Content: genes near the strongest ChIP-seq peaks of the factor, merged over experiments

Putative targets (1451):
UAP1, LINC02389, HOXA3, HOXA6, HOXA7, NAALADL2-AS3, HOXA5, MAP10, TMPRSS2, HOXA10-AS, MIR5691, FAM174B, MIR196B, HOXA4, HOXA-AS3, GRHL2, HOXC4, HES7, MIR548C, ALOXE3, HOXC8, THRAP3, ZNF697, HOXC5, HOXA9,
MIR615, KIAA0087, DTNB, ADAM7, MIR4782, RPL27, RASSF3, RUNDC1, PTGES3L-AARSD1, PTGES3L, HOXC-AS1, RNA5SP209, CDC50B, GASK1B-AS1, STEAP2-AS1, UTRN, PPME1, STX19, RNU6-886P, C2CD3, MAPK10, PTPN13, EXPH5, CEP120, HOXC-AS2,
GLRX2, SOS2, LGALS8, RNU6-426P, ZNF652, PHGDH, IFI35, MIR1302-4, HOXC9, RNU6-1336P, UBC, GASK1B, VWA2, ADD3, PLEKHS1, MIA3, RNU6-1008P, TTC8, SNCA, TEX36, MIR30C2, MIR5188, HOXA10, SNCA-AS1, RNU6ATAC42P,
LINC02412, RBMS3-AS1, MIR196A2, TM9SF3, ATP11A-AS1, LEO1, PTK2B, PRNCR1, TRIM35, HOXC6, MIR6883, ADD3-AS1, RNU1-74P, EPHA6, RN7SL774P, RNU4-92P, AGTR1, UGCG, MEF2A, RNU4-61P, THRB-AS1, HOXB8, NCOA7, LINC01339, THRB,
LINC01090, SLC36A3, MIR3165, RNU7-195P, PDK4, SLC17A2, SNORD63B, LINC01802, HMGN4, AARSD1, FAM149A, SNORD63, GALNT3, RASEF, CPT1A, FBXO38, EFCAB14-AS1, GUCY1A1, NUDT9, ATPAF1, ZNF217, CCDC14, ETF1, RNA5SP168, HOXC-AS3,
PIPOX, RNU1-108P, HOXC10, BRWD1-IT1, LINC02043, CCDC186, MIR2110, TDRD1, LRTOMT, UBE2G1, ARHGAP35, DUSP16, MIR548H1, NUMA1, RDH12, SNORA50C, COBLL1, LINC01509, PHF12, SNORD104, LINC01549, TMEM38B, PLCH1, CALM2, SNHG25,
PBOV1, SLC7A8, DNAH5, RDH11, RNU6-608P, TEX38, COLCA1, HOXB9, CEP295, LGALS8-AS1, MIR4306, RNF212B, RN7SL869P, RNU5A-3P, SNX25, PCLAF, TRIP4, LINC00971, RN7SL706P, SOAT1, ADIPOQ, IL38, RNU1-52P, HOXA11-AS, INTS12,
RFC4, CCPG1, PIERCE2, POPDC1-AS1, HOXB6, MIR1538, RNVU1-34, HOXB3, MON1B, PCF11, SEL1L, RN7SL203P, POPDC1, CFAP97, RNU6-128P, FYRD1, SLC3A2, TIPARP-AS1, TIPARP, MIR617, SNHG1, RN7SL369P, NFAT5, CDC73, ASB8,
CCDC184, NPNT, SMIM18, SNORD25, GTF2E2, MT-TR, MT-ND3, MT-ND4L, MT-TG, EPHX1, DICER1-AS1, MT-ND4, TBPL1, HOXA11, HEY2, SNORD26, SLC19A2, MT-CO3, DICER1, CYB5A, RNA5SP88, LRCH3, MT-ATP6, MT-ATP8, MT-TH,
MT-TK, RNU6-1157P, SNORD27, MT-TS2, MT-TL2, KDM8, MT-ND5, CRADD, MIR4637, TTC29, MIR3173, MT-CO2, MT-TD, MT-TS1, LINC02025, KCNC4, PALMD, SNORD28, DYM, ABCC11, GLI3, RN7SKP69, KCNC4-DT, MT-CO1, RNU4-22P,
MT-TY, MT-TC, MT-TN, MT-TA, MT-TW, BMAL2, ARID1A, RNU6-742P, HOXB-AS4, MT-ND2, MT-TM, MT-TQ, MT-TI, MT-ND6, CD55, DSTN, IMMP1L, NAALADL2-AS2, MT-TE, MT-CYB, ELP4, MAPK6, LINC02541, TBC1D30, MT-ND1,
TRAF3, MT-TL1, BFSP1, SNORD30, NDRG3, TAOK3, ZMIZ1-AS1, ZMIZ1, RN7SL563P, LINC00324, CASZ1, NAIF1, SLC25A25, HOTAIR, RNA5SP352, EDRF1, PANX3, MT-TT, RNU4-67P, MT-TP, FANCC, RN7SL297P, SNORD22, RNU4-18P, RNU6-862P,
HMGCS2, CAMSAP2, DNAJA2, CYP7A1, RNU6-90P, ABCC5-AS1, C6orf132, NOS2, PRDM4, WNK1, EYA3, MT-RNR2, MT-TV, SLC30A7, EXTL2, TRAV39, TRAV40, POFUT3, TRIM38, TTC32, ADRB2, POU2AF3, MIX23, CDC26, THUMPD2,
SLC45A3, GCG, MIR7849, ZNF410, IL36RN, RNU6-1201P, FAM162A, PRPF4, DENND5A, MIR618, ALDH3A2, ACSS3, PPP1CB, RLN1, MT-RNR1, MT-TF, NEDD4L, LRRC36, KCTD19, WDR36, FAM184A, TRIM8, ERN1, RNA5SP90, CDC50A,
TUBG1, TXK, HOXC11, LIN7A, TEX14, RN7SL498P, RAD51C, ANKH, NT5DC3, TMC3, STAT3, GNG5, CBR3-AS1, RETREG3, PRR34, EHF, COG1, MIR6732, ANKRD16, LINC02292, ACAT1, MIRLET7BHG, RFX3, SPPL2A, MYO6,
FBH1, MIR4453, DEGS1, PRR34-AS1, MIR4453HG, NEK9, FBXW7, C12orf60, WBP11, EIF4E, RN7SKP118, SLC49A4, SMIM31, WWP1, DLEU2L, LONP2, TMTC3, CEP290, HSPBAP1, EPC1, RNU6-615P, C1S, LIPH, GRHL1, STX18-AS1,
LINC02398, RNA5SP304, FNBP1, SMCO3, SUDS3, KLHL8, STX18, CDK17, NUDT4, IREB2, RNU6-800P, RN7SL282P, HSD17B11, MIR5705, MINDY3, RN7SKP115, RNU6-11P, TOMM5, RPS16, SUPT5H, PGAM4, SH2D4A, SRP9, PLEKHA6, TAF1A,
SOX4, TAF1A-AS1, RNU6-450P, TLE1, RELL1, TRAV41, TARBP1, KLRK1, RFX3-DT, FBXW11, WWOX-AS1, XDH, MIR4505, RNU6-927P, NCOA7-AS1, FAM135A, CNTRL, BLOC1S5, CFDP1, BLOC1S5-TXNDC5, DNAJC5B, RNU6-990P, QSOX1, MTARC1, MAL2,
GTF2A2, WDR89, KRABD1, HEXIM1, MYOSLID, FAM53B, SPATA2, GPR107, MRPL58, MIR320B2, CSNK1G1, FOXN2, RASSF6, CHDH, IL17RB, DLGAP1-AS1, SNORD74B, HEATR5A, LUADT1, ASPM, ZRANB1, OR51F1, TMEM116, RNU6-113P, HSPA9,
ERP29, LINC01925, PHLDB1, EEF2K, KLF7, PAPSS1, OR51S1, RNU6-661P, MIR196A1, MIR5581, RNA5SP274, RNA5SP338, RNU6-1180P, STEAP2, ZC3H12A, TLR3, LINC02129, RPL26, RNU6-471P, ADIPOQ-AS1, EPHA3, CLDN8, LINC00307, LITATS1, RN7SL35P,
RNU6-1234P, AUH, RGMB-AS1, KRABD2, TM7SF2, CTXN3, DNAJC1, MIR3140, ATXN1, MICOS10-NBL1, RNU6-157P, HIVEP1, LIN54, GNA12, NBL1, MICOS10, SYCE1L, ARLNC1, RHOB, ABHD2, IPO11, RDX, DIMT1, PCBD1, NADK2,
PER1, TBC1D4, MIR30A, CAPZA2, MIR7845, SLC8A1-AS1, DNAH6, MIR21, HERC3, KLF9, HJV, IQGAP2, RFT1, CHML, HEMK2, RNU6-681P, CAPN14, EML5, CLMN, TMIGD1, MCM8-AS1, RNU6-392P, YARS2, RNU2-39P, RN7SKP289,
MIR548E, RNU6-1138P, DOP1A, IL36B, HGD, RNA5SP110, MIR887, MIR6076, SLC7A13, SLC30A4, BRINP3, THAP9, PHLDB2, THAP9-AS1, CRLS1, BRINP3-DT, LINC00681, LINC03156, MIR561, SEC31A, MIR7844, LINC02122, SUMO4, GDPD4, HOXB7,
RN7SKP96, MAK16, EBLN1, MESP1, EHD3, AGR2, TJP2, UBE3D, RN7SL737P, SCARB2, FAM47E, SLC36A4, HACD3, RN7SL254P, TMEM123, ASCL4, RNU6-1322P, NPTN, RNU6-668P, BCAS2, HOXA-AS2, AADAT, RNA5SP303, LRP11, UCHL5,
LINC00589, LINC02099, MPC2, MTFR1, IFT46, PRCD, AURKB, RO60, POU2F1, NT5C, DCAF6, UBE2K, LINC01093, EMG1, SLX4IP, SPAM1, PHB2, LONRF1, TMEM165, TOGARAM1, ARCN1, RNU6-64P, NSMAF, SCARNA18B, RN7SL681P,
FSTL1, SRD5A3-AS1, RNY3P14, FILIP1L, CEP15, RN7SKP8, DAPK1, DNM1L, PPM1H, RN7SKP220, TRPM8, MIR4802, KLK2, GPATCH2, TRNT1, AK3, SPATA17, IL5RA, ATG12, AP3S1, ACKR2, CENPC, F3, LRIG2, UBE2N,
PLCD3, RALGAPB, LINC01354, TMEM11, APOLD1, HEPACAM2, MIR4804, OGDH, ZBTB24, DPP9, RPS6, HIGD1A, MAP1B, HCG11, SMIM28, EDAR, PRPF19, SNX30, LGI1, C18orf63, MKKS, DHRS9, LINC00520, RNU6-227P, REPS1,
ALDH1A3, PGM3, MIR3170, PRICKLE1, RNU2-46P, ACBD4, RTKN2, PTRH2, RBPMS, ZMYM4-AS1, ANKRD40, GPR158, GOLPH3L, SNORA4, RABEP1, PKIA, RNA5SP289, TMEM78, ZPLD1, RNU7-197P, VMP1, HEXIM2, HAO2, RNU6-778P, DRAIC,
HAO2-IT1, SNORA63, TAFA2, TAL2, APMAP, KCNN2, IRX2, IRX2-DT, RN7SL41P, RWDD2A, GPR158-AS1, LINC00880, ERCC4, COQ5, MIR4259, CFAP45, PIGC, KIF16B, AMIGO2, YOD1, SNORA81, MIR1248, LINC03043, CSGALNACT1, TMBIM1,
ARHGAP21, TES, RBPMS-AS1, SULT1E1, MIR3161, MANSC1, UBE2E1-AS1, HBP1, RNU6-1143P, HOMER1, ACADL, ZDHHC13, LINC01695, CCDC15, C9orf85, RNF10, KCTD4, HOXB5, EDN1, PCED1B, TRIM68, RNU6-951P, UBE2E1, RNU7-134P, ABHD17B,
KLK3, HBS1L, OR10AD1, ATOX1, MIR3913-1, LINC00578, SERINC5, OR51F2, RNU6-228P, SYCP3, SNORA33, EFCAB11, WDR74, RNU2-2, TDP1, ZNHIT2, DCTPP1, GSTP1, LINC02230, RNU6-744P, MIR1284, AAK1, SCARNA12, MRPL42, IAH1,
CDH26, ACTR6, CCT2, SLC7A5, G3BP1, ANP32E, SNORA41B, LINC01160, SNORD2, CWF19L2, GANC, ITPR1, LINC00222, RNA5SP44, ITPR1-DT, KCTD9, ARID2, DCAF5, C1orf105, LRIG1, SNORD100, DLGAP1-AS2, MIR4276, SLC25A21-AS1, LINC00379,
RNF183, RNU6-750P, TMEM87A, ERBB3, RPRD1A, RNU6-958P, RN7SL30P, RNA5SP277, TNKS2, TNKS2-DT, MESP2, SNHG8, RN7SKP244, ZNF689, LINC02251, DDHD2, B3GNT6, SNORA24, CNTNAP5, RNU7-123P, CPD, MAP3K3, FAM171B, LINC00877, IFT57,
SCHIP1, MIR5197, RGMB, PKIA-AS1, CDCA2, ZNF350, MIR4799, TNFSF10, HBEGF, RNU2-17P, RN7SL288P, DESI2, ABCB11, SLC25A21, IMMP2L, OR51D1, OR51E1, ABHD12, RNF113B, GCNT1, BBIP1, SHOC2, HRNR, RNU6-1153P, STRN,
EPS15, SALRNA1, RNY3P1, TMED10, PA2G4, CACNA2D3-AS1, TRA2A, OR51H1, LRBA, RNA5SP344, CCDC169-SOHLH2, CCDC169, RN7SL123P, NFIA-AS1, MIR2467, RNU6-809P, RNU6-142P, EIF4A2, RNU6-1162P, GFM2, HEBP2, NSA2, PKP4-AS1, TDRD3, TMC5,
RN7SL418P, DHCR24, SLC25A16, MNX1, MNX1-AS1, DEPTOR, GNAT3, RN7SKP207, GULP1, TXNRD1, LINC01426, SPATA6, ZCCHC17, MMP26, LINC01031, NCOA6, ARFGEF3, RNA5SP128, RNU6-101P, SNRNP40, CFAP69, HECTD4, CISTR, MIR7705, MLLT3,
RN7SKP89, ZNF507, ERCC6L2-AS1, ERCC6L2, LINC02307, LINC02282, SIAH2-AS1, PDE4D, SRSF5, LINC00092, NUP93, ST6GALNAC1, PAX9, MNX1-AS2, MYH10, LINC00899, RN7SL683P, AHCYL1, CPSF7, SDHAF2, LINC01361, SNORD101, LINC02306, ASXL1, RN7SL795P,
TRIM55, LINC00628, H2AJ, RNU6-1035P, SLC7A2, LBR, TOM1L2, RPL41, PLS1, RNU7-19P, GLTP, CSTA, CCNL1, MIR4295, JAG1, RNU5A-2P, RNU6-318P, ZC3H10, AMOTL1, CAP1, ESYT1, FAM186A, NAALADL2-AS1, DSN1, COLEC12,
RNVU1-6, CNGB3, SLC4A9, PFAS, LINC02160, USP10, BCAP29, RNU7-28P, RNU6-351P, DRC3, CTC1, CCR5, MIR4742, LTA4H, GLMN, VTRNA1-2, RBM27, IFI44L, RPAP2, FBXL3, GOLPH3, RNU6-1038P, VTRNA1-1, LOXL1-AS1, LOXL1,
PKP1, EAF2, NBN, BCL10, RNU4ATAC16P, EID1, IQCB1, MICAL1, VAT1, PALS1, PTCHD4, CPEB4, TRAV2, LINC01719, CPNE4, MAGI1-IT1, MIR548S, TFPI, PFKFB2, MBOAT2, MIR141, GPR21, NUP42, RND2, EREG,
ZC3H12C, NUAK2, RAB9A, TSLP, MTOR, NDUFAF8, TRABD2A, DPP8, RPS12, DPP4, TERF2, PLEKHG2, C2orf72, TTC21B, RNU6ATAC28P, F11R, PGR-AS1, CRLF3, ASRGL1, ATAD5, FBXW8, LINC02429, TRIM54, CAB39L, SETDB2,
TEPSIN, ZBTB20-AS4, RN7SKP85, RN7SL16P, ELL2, DECR1, LINC01641, MIR6811, FRY-AS1, REXO2, CDKN2B, RNU6-534P, DIS3L, TTLL6, REELD1, RN7SKP11, DDC-AS1, CREBL2, RNA5SP192, MIR200C, STRIP1, CCDC82, EFNA5, DOP1B, MBNL1,
FRYL, YEATS2, JRKL, FRK, UHRF2, BEND4, ELK4, XRN2, E4F1, RNU6-590P, MYRACL, HACL1, JADE1, GUCA1A, SPDYA, SLITRK3, RN7SL441P, NTNG1, BROX, RNU6-1092P, ANXA2, LINC00615, BRWD1-AS2, SLC35A3, MRPL49,
SNRPB, KYNU, WNT2B, SHB, OR5M11, RCSD1, TMSB10, MAP9, RNU6-171P, INTS6-AS1, RNU6-492P, C5orf24, SENP7, MIR320C1, RNU4ATAC11P, KAT6B, RN7SL480P, MKLN1-AS, RNU6-502P, MIR200CHG, CABLES1, ORC5, LOH12CR2, BORCS5, CDKN1B,
ZSWIM7, RNU6-1281P, TMEM245, RNA5SP451, XBP1, LINC00160, ADAM9, GLDC, RNF24, ZDHHC7, FAU, GHR, RN7SKP217, TM2D2, TRAV38-2DV8, COX7A2, RNU6-19P, TTC19, SIAH2, ZNRF3, MTNAP1, ACTR8, RNU6-1275P, RPS19BP1, LXN,
MIR4699, BTD, C1orf116, RNU7-55P, RPLP1, MIR548A2, BAIAP2L1, MIR6869, KLRC4, CYTH3, MIR3129, IWS1, SMAD4, LINC02097, FAM169A, PRKCD, RIC8B, RN7SL107P, MIR378G, OR51E2, ATE1OSP, PGGT1B, CNIH3, MIR181B2, RNU6-85P,
FANCE, ARMC1, ATF4, HOXA2, MARCHF3, SLC35F5, DNAH8, JPT2, LINC01109, LINC01111, TSLIG3B, GPR37, PHAF1, ATE1, FKBP1A, ZNF706, SNX5, CNOT10-AS1, NT5C3A, KRTAP15-1, PRAG1, SLC35B3, MIR4999, RAB11B, BRWD1-AS1,
MGME1, ING3, TPD52L1, RNA5SP353, HSD11B2, RN7SL820P, CIPC, MIR181A2, RNU6-294P, KLRC4-KLRK1, ARRDC4, MIR326, RNASE11, PGR, LARP4, VPS50, ABCA10, RNU2-19P, RNA5SP143, CHRM5, SMAD5, RIOK3, RNU7-141P, AIDA, NSUN3,
LINC01154, CSRP1, SEPHS2, PUS10, PEX13, H4C16, MTMR1, LINC02067, RAB11B-AS1, WDR64, EFCAB14, RAP1B, POU2AF2, TRIT1, RN7SL39P, LINC01939, MIR613, CLTC, SI, DUSP5, LINC02289, LPCAT2, MDM4, RN7SL153P, CLIP1,
RN7SL647P, ACMSD, CTDSPL2, AKAP1, HMG20A, RNU6-1020P, ETV5, PCF11-AS1, MAP3K4, ALG14, CTBS, RNU6-1328P, ANKRD66, TSTD1, LRRC9, SNORD127, TPRA1, MCM2, PART1, RNU6-362P, MIR3941, RNA5SP146, PEAK1, RIN2, TSPAN13,
PPP1R14C, APLP2, CC2D1B, MIR4530, GNRH1, RNA5SP285, DNASE1L2, RBM18, VAMP2, RNU6-640P, MAB21L2, MIR133A1HG, MIR1-2, MIR133A1, MIR4471, C8orf76, FOLH1, PPP1R15B, ENPP3, ICE2, RORA-AS1, CDKL1, SPARCL1, MMP20, RNF6,
RNU6-1301P, PLPP3, CLASP2, RNU6-1062P, PRKAA2, METTL9, COL2A1, TMEM131L, OSTN-AS1, MRRF, SSR3, LIPC, NAPG, MAEL, UBE2D1, TRIM36-IT1, RNU7-13P, SNORA60, TASOR, DHFR2, CBX1, ABCC5, RN7SL408P, ILDR2, SH3D19,
HDAC1, USF1, RN7SL803P, RN7SL442P, FTO, MED23, RBM20, RPGRIP1L, RNU2-54P, SH3BGRL2, MIR8055, LINC02065, AGBL3, FAM110B, CITED2, MIR4680, RNA5SP368, MIR7976, SWT1, TRMT1L, CTSH, TACO1, STAU1, SCYL3, UBE2G2,
PHF21B, CCR2, RALGAPA1, CCNO, MCIDAS, RN7SL2, SUCO, SNX27, CARINH, ACER2, MYRFL, SMAD5-AS1, TRAV3, EPRS1, BBS4, ROPN1, POGLUT3, RNU4-49P, GBP5, INTS6, RNU6-1042P, HIGD2B, SMPD2, DEPDC1-AS1, ARMS2,
SF3B5, RN7SL396P, RNU2-31P, SORBS2, ZNF654, MAGI1-AS1, RNA5SP287, MIPOL1, RTN4RL1, CDO1, CBY3, PPIL6, LEPROTL1, NVL, RN7SL333P, SNRPD1, NEK1, CLCN3, TSPAN12, CFAP54, USP31, MIR578, CADPS2, TP53INP1, RNU7-119P,
SUCNR1, EVL, DEPDC1, NKX3-1, DCUN1D1, KLK14, MIR1293, TRMT11, SIX1, TMEM167A, MME-AS1, KLLN, IFRD1, HOXC12, EDNRA, MIR4654, MS4A7, RN7SKP262, TLCD5, CASC19, XPO7, NPC1, ENTPD6, MS4A14, KCTD2,
MGST3, XRCC4, GNB4, MIR8086, RN7SL230P, CDC14B, OR52I1, PPP1R3D, SLC36A1, RNU6-334P, RNU7-8P, CACUL1, RNU6-997P, INTS9-AS1, PTEN, UGT1A5, PLPP5, CXCL11, VTRNA1-3, LINC00380, CCSER2, NDUFAF5, PRDM10, PRDM10-DT, H2BC11,
H2AC11, ESF1, C12orf75, EVI5, RNU6ATAC35P, BMAL1, LINC02268, RNU6-273P, SCAP, SLC60A1, NEFM, RPS3, MMD, RNY1P15, RABGAP1, RUFY3, LIX1-AS1, LINC02454, RN7SL426P, COXFA4L3, RN7SL23P, GTSF1, MIR4789, FBXO10, RNU4-34P,
TAOK1
